OR2T5 (Homo sapiens): relations recorded in curated interaction databases

OR2T5 interacts with PSMD14 (BioGRID) [PMID 30745168].